Febrile Neutropenia
Homo sapiens, Harmonizome dataset DisGeNET Gene-Disease Associations

Link: https://www.disgenet.org/browser/0/1/0/C0746883
Set type: disease
Association: gene-disease associations curated from genetic association studies
Measurement: genetic association by data aggregation from genome-wide association and other genetic association studies

Genes (54):
CXCL8, GPT, ABCB1, TPMT, SLCO1A2, LBP, MDM2, IL1B, FGFR4, IL6, PAEP, TP53, TREM1, MCPH1, CCR5, LAMC2, SLC22A16, ZIC3, KLK4, IFNG, TLR4, IL2, ACE, CSF2, DHDDS,
ALB, ERBB2, REG1A, XRCC1, WDHD1, HPSE2, MDM4, CHPT1, CARTPT, UGT1A1, ADRM1, FMO3, MSH3, UGT1A7, ERCC1, CRP, NUDT15, ERCC2, ABCC1, ITPA, CYP3A5, GSTP1, IL1A, MTHFR, CSF3,
MAP6, CD14, TAFAZZIN, MBL2
